GO term: establishment or maintenance of epithelial cell apical/basal polarity
Species: Xenopus tropicalis
Database: Gene Ontology annotations
Description: Any cellular process that results in the specification, formation or maintenance of the apicobasal polarity of an epithelial cell.
Identifier: GO:0045197
Parent terms: is a establishment or maintenance of apical/basal cell polarity
Child terms with annotated genes: establishment of epithelial cell apical/basal polarity (1)
Aspect: biological process
Evidence codes: IBA biological aspect of ancestor

Genes annotated directly: involved in, IBA (18):
lrrc1 scrib lrrc7 nhsl1 erbin pals1 dll3 dlg1 pard3 dner mtcl1 dll1 crb2 dlg2 dlk1 pard3b dll4 sned1

Further genes annotated to more specific terms (1):
myo9a
